# Cyclin-like

Organism: Saccharomyces cerevisiae
Source: YeastEnrichr library InterPro Domains 2019
Set type: genes whose proteins contain a domain or belong to a family

Genes (17):
CTK2, CLB3, CLN1, CLB6, CCL1, PCL2, CLB2, BRF1, CLB4, PCL9, CLN3, PCL1, SUA7, CLN2, CLB1, CLB5, SSN8
